Organism: Homo sapiens
Source: miEAA, NPInter mature

microRNAs (1):
- hsa-miR-1229-3p

microRNA set: OPA3
